microRNA set: T cell migration (GO:0072678)
Species: Mus musculus
Database: miEAA, GO Annotations indirect mature

microRNAs (14):
- mmu-let-7b-5p
- mmu-let-7e-5p
- mmu-miR-124-3p
- mmu-miR-155-5p
- mmu-miR-181a-5p
- mmu-miR-203-3p
- mmu-miR-212-5p
- mmu-miR-3108-5p
- mmu-miR-320-3p
- mmu-miR-337-3p
- mmu-miR-338-5p
- mmu-miR-706
- mmu-miR-758-3p
- mmu-miR-9-5p
